promazine
Homo sapiens, DSigDB

Evidence: PubChem bioassay activity

Targets (6):
- CYP1A2 (cytochrome P450 family 1 subfamily A member 2)
- CYP2D6 (cytochrome P450 family 2 subfamily D member 6 (gene/pseudogene)): Potency 0.0501 uM; Potency 0.2512 uM
- DRD1 (dopamine receptor D1): Potency 5.0119 uM
- HIF1A (hypoxia inducible factor 1 subunit alpha): Potency 5.0119 uM
- MAPT (microtubule associated protein tau)
- TDP1 (tyrosyl-DNA phosphodiesterase 1): Potency 19.9526 uM
